Organism: Homo sapiens
Source: Harmonizome dataset NURSA Protein Complexes
Set type: protein complex
Association: protein-protein complex associations by identification of protein in complex recovered using IP-MS
Measurement: protein complex by immuno-precipitation followed by mass spectrometry

Genes (78):
ACIN1, ACTG2, ATP6V0A4, BANP, CDC5L, CPD, CSTA, CSTF2, CTPS2, DARS1, DDX17, DKC1, DNAH5, DSP, EEF1G, EFCC1, ESRP1, FLNA, FZD10, GTF2IRD1, H2AC7, H2BC10, HMG20B, HNRNPH1, HNRNPM,
HNRNPU, HSP90AA1, HSP90AB1, HSPA1B, HSPA1L, HSPA2, HSPA4L, HSPA5, HSPA6, HSPA8, KDM1A, MKI67, NADK, NAT10, NCBP1, NOL4, NOL4L, NOLC1, NPM1, NUCLEOLIN, NUMA1, PARP1, PHF21A, PIK3R2, POLR1A,
POLR1C, PTBP1, RBBP7, RBM45, RCOR1, RFC2, RFC4, RPL11, RPL7, RRP15, RUVBL2, SF3B3, SMARCC2, SNRNP200, SNRPE, SRP14, TEX11, TOP2A, TOP2B, TRIM33, TTC3, TUBA1C, TUBA3E, TUBB, TUBB2A,
TUBB4B, TUBB6, WTAP

Gene set: SC-97 (CDC25A)
